negative regulation of fatty acid beta-oxidation
Homo sapiens, Gene Ontology annotations

Any process that stops, prevents, or reduces the frequency, rate or extent of fatty acid beta-oxidation.

Identifier: GO:0031999
Synonyms: down regulation of fatty acid beta-oxidation; down-regulation of fatty acid beta-oxidation; downregulation of fatty acid beta-oxidation
Parent terms: is a regulation of fatty acid beta-oxidation; is a negative regulation of fatty acid oxidation; is a negative regulation of lipid catabolic process
Regulates: negatively regulates fatty acid beta-oxidation
Aspect: biological process
Evidence codes: IEA electronic annotation; IMP mutant phenotype; ISS sequence or structural similarity; TAS traceable author statement

Genes annotated directly (5):
- PLIN5 (perilipin 5): involved in, ISS; IEA
- ETFBKMT (electron transfer flavoprotein subunit beta lysine methyltransferase): involved in, IMP PMID:25416781; TAS; IEA
- AKT1 (AKT serine/threonine kinase 1): involved in, IMP (occurs in skeletal muscle myoblast) PMID:16814735
- MFSD2A (MFSD2 lysolipid transporter A, lysophospholipid): acts upstream of or within, ISS (occurs in brown adipose tissue)
- ACACB (acetyl-CoA carboxylase beta): involved in, IEA
